positive regulation of extracellular matrix disassembly
Homo sapiens, miEAA, miRPathDB GO Biological process mature

microRNAs (1):
- hsa-miR-4467
